Gene set: Smallpox
Species: Homo sapiens
Database: Harmonizome dataset DisGeNET Gene-Disease Associations
Description: A viral infectious disease that results_in infection located_in skin, has_material_basis_in Variola virus, which is transmitted_by droplets from oral, nasal or pharyngeal mucosa, transmitted_by contact with the body fluids, or transmitted_by fomites. The infection results_in_formation_of lesions, first on the face, hands and forearms and later on the trunk. (Human Disease Ontology, DOID_8736)
Link: https://www.disgenet.org/browser/0/1/0/C0037354
Set type: disease
Association: gene-disease associations curated from genetic association studies
Measurement: genetic association by data aggregation from genome-wide association and other genetic association studies

Genes (36):
- MKRN3 (makorin ring finger protein 3)
- CYB5R3 (cytochrome b5 reductase 3)
- ABO (ABO, alpha 1-3-N-acetylgalactosaminyltransferase and alpha 1-3-galactosyltransferase)
- EBI3 (Epstein-Barr virus induced 3)
- MARCHF1 (membrane associated ring-CH-type finger 1)
- GCHFR (GTP cyclohydrolase I feedback regulator)
- ANXA1 (annexin A1)
- CCR5 (C-C motif chemokine receptor 5)
- WAS (WASP actin nucleation promoting factor)
- MNAT1 (MNAT1 component of CDK activating kinase)
- CD274 (CD274 molecule)
- TNF (tumor necrosis factor)
- IL15 (interleukin 15)
- FCN2 (ficolin 2)
- HDGFL2 (HDGF like 2)
- IL12A (interleukin 12A)
- HLA-A (major histocompatibility complex, class I, A)
- IFNG (interferon gamma)
- SH3BP4 (SH3 domain binding protein 4)
- TYR (tyrosinase)
- LOC105375355
- RXRA (retinoid X receptor alpha)
- EIF2AK2 (eukaryotic translation initiation factor 2 alpha kinase 2)
- STAT3 (signal transducer and activator of transcription 3)
- CDK5R1 (cyclin dependent kinase 5 regulatory subunit 1)
- DCAF7 (DDB1 and CUL4 associated factor 7)
- DTYMK (deoxythymidylate kinase)
- ENPEP (glutamyl aminopeptidase)
- ACTB (actin beta)
- IL18 (interleukin 18)
- B2M (beta-2-microglobulin)
- BLZF1 (basic leucine zipper nuclear factor 1)
- USP9X (ubiquitin specific peptidase 9 X-linked)
- CAST (calpastatin)
- IL18R1 (interleukin 18 receptor 1)
- CDCA5 (cell division cycle associated 5)
